Gene set: PMC2810662-gb-2009-10-11-r121-S6.XLSX-Sheet4 2-KLF4 KLF4
Species: Homo sapiens
Database: Enrichr library Rummagene transcription factors
Study: PMC2810662
Set type: gene sets mined from supplementary tables of open-access papers
Resource: https://rummagene.com/

Genes (35):
PPARG MYBL2 PRDM1 LMO2 EWSR1 STAT1 HOXA9 SNAI3 IRF7 NFATC2 IRF8 HOXA11 ETS1 EGR1 GFI1 RUNX1 RARA KLF10 NFYA SPI1 SPIB PPARD SOX5 SP1 MXI1
KLF4 RXRA ID1 RARG KLF13 NRAS TCFL5 MAFB GATA2 MYB
